# TG(24:0/18:4(6Z,9Z,12Z,15Z)/22:4(7Z,10Z,13Z,16Z))

Organism: Homo sapiens
Source: Harmonizome dataset HMDB Metabolites of Enzymes
Set type: metabolite
Association: protein-metabolite associations by manual literature curation
Measurement: association by literature curation

Genes (34):
- APOE (apolipoprotein E)
- CD36 (CD36 molecule (CD36 blood group))
- LIPE (lipase E, hormone sensitive type)
- DGAT1 (diacylglycerol O-acyltransferase 1)
- LPL (lipoprotein lipase)
- APOC3 (apolipoprotein C3)
- LIPG (lipase G, endothelial type)
- CPT1A (carnitine palmitoyltransferase 1A)
- LIPA (lipase A, lysosomal acid type)
- PNLIP (pancreatic lipase)
- APOA4 (apolipoprotein A4)
- SLC27A1 (solute carrier family 27 member 1)
- CES1 (carboxylesterase 1)
- CETP (cholesteryl ester transfer protein)
- PNPLA4 (patatin like domain 4, phospholipase and triacylglycerol lipase)
- APOA5 (apolipoprotein A5)
- PNPLA3 (patatin like domain 3, 1-acylglycerol-3-phosphate O-acyltransferase)
- MOGAT1 (monoacylglycerol O-acyltransferase 1)
- APOA1 (apolipoprotein A1)
- LIPC (lipase C, hepatic type)
- LIPF (lipase F, gastric type)
- PNLIPRP2 (pancreatic lipase related protein 2 (gene/pseudogene))
- MTTP (microsomal triglyceride transfer protein)
- PLB1 (phospholipase B1)
- MOGAT3 (monoacylglycerol O-acyltransferase 3)
- CPT1B (carnitine palmitoyltransferase 1B)
- MGLL (monoglyceride lipase)
- APOB (apolipoprotein B)
- P4HB (prolyl 4-hydroxylase subunit beta)
- CPT2 (carnitine palmitoyltransferase 2)
- MOGAT2 (monoacylglycerol O-acyltransferase 2)
- DGAT2 (diacylglycerol O-acyltransferase 2)
- CEL (carboxyl ester lipase)
- PNLIPRP1 (pancreatic lipase related protein 1)

Link: http://www.hmdb.ca/metabolites/HMDB47596
